Disease: Abnormal cell morphology
Species: Homo sapiens
Database: DisGeNET, all sources
UMLS: C4476793
Class: Anatomical Abnormality

Score 0.1 to 0.3 (6):
TYMP, POLG, RELA, ATXN2, RRM2B, ZFTA

Score below 0.1, mostly text-mined (6):
- FANCC (FA complementation group C)
- MYOC (myocilin)
- PTPN11 (protein tyrosine phosphatase non-receptor type 11)
- SOD1 (superoxide dismutase 1)
- FERMT2 (FERM domain containing kindlin 2)
- OPALIN (oligodendrocytic myelin paranodal and inner loop protein)
